Curated Gene Ontology annotations of one organism
Evidence codes: EXP inferred from experiment; IPI physical interaction

N-acyl-D-glutamate deacylase activity (molecular function, GO:0047421)
- dag (N-acyl-D-glutamate deacylase): enables, EXP PMID:8537313

protein binding (molecular function, GO:0005515)
- nir (Copper-containing nitrite reductase): enables, IPI with UniProtKB:D0VWQ8 PMID:19890332
- D0VWQ8 (Cytochrome c domain-containing protein): enables, IPI with UniProtKB:O68601 PMID:19890332

Organism: Achromobacter xylosoxidans
